Organism: Homo sapiens
Source: miEAA, GO Annotations indirect mature

microRNAs (338):
hsa-let-7a-5p, hsa-let-7b-5p, hsa-let-7c-5p, hsa-let-7d-5p, hsa-let-7e-5p, hsa-let-7f-5p, hsa-let-7g-5p, hsa-let-7i-5p, hsa-miR-1-3p, hsa-miR-100-5p, hsa-miR-101-3p, hsa-miR-106b-5p, hsa-miR-1180-5p, hsa-miR-1225-3p, hsa-miR-1231, hsa-miR-1233-5p, hsa-miR-124-3p, hsa-miR-1251-5p, hsa-miR-125b-5p, hsa-miR-1273h-3p, hsa-miR-128-3p, hsa-miR-1285-3p, hsa-miR-1292-3p, hsa-miR-1292-5p, hsa-miR-1295b-5p,
hsa-miR-1296-5p, hsa-miR-1301-3p, hsa-miR-130b-3p, hsa-miR-130b-5p, hsa-miR-133a-3p, hsa-miR-1343-5p, hsa-miR-138-5p, hsa-miR-139-5p, hsa-miR-143-5p, hsa-miR-1468-5p, hsa-miR-1470, hsa-miR-148a-3p, hsa-miR-148b-3p, hsa-miR-149-3p, hsa-miR-149-5p, hsa-miR-152-3p, hsa-miR-155-5p, hsa-miR-15a-5p, hsa-miR-16-5p, hsa-miR-17-5p, hsa-miR-181a-5p, hsa-miR-181b-5p, hsa-miR-181c-5p, hsa-miR-181d-5p, hsa-miR-1827,
hsa-miR-184, hsa-miR-187-5p, hsa-miR-18a-5p, hsa-miR-18b-5p, hsa-miR-1909-3p, hsa-miR-191-5p, hsa-miR-1910-3p, hsa-miR-1912-3p, hsa-miR-192-5p, hsa-miR-193b-3p, hsa-miR-194-3p, hsa-miR-196a-3p, hsa-miR-196a-5p, hsa-miR-19a-3p, hsa-miR-19b-3p, hsa-miR-203b-3p, hsa-miR-204-3p, hsa-miR-204-5p, hsa-miR-206, hsa-miR-20a-5p, hsa-miR-20b-5p, hsa-miR-21-5p, hsa-miR-211-5p, hsa-miR-2110, hsa-miR-218-5p,
hsa-miR-219b-3p, hsa-miR-221-3p, hsa-miR-222-3p, hsa-miR-223-3p, hsa-miR-25-5p, hsa-miR-2681-5p, hsa-miR-2682-3p, hsa-miR-26b-5p, hsa-miR-27a-3p, hsa-miR-27b-3p, hsa-miR-2909, hsa-miR-296-3p, hsa-miR-302f, hsa-miR-30a-5p, hsa-miR-30c-1-3p, hsa-miR-30c-2-3p, hsa-miR-3121-3p, hsa-miR-3123, hsa-miR-3124-3p, hsa-miR-3125, hsa-miR-3128, hsa-miR-3150a-3p, hsa-miR-3154, hsa-miR-3157-5p, hsa-miR-3158-3p,
hsa-miR-3160-5p, hsa-miR-3165, hsa-miR-3166, hsa-miR-3175, hsa-miR-3179, hsa-miR-3185, hsa-miR-3187-5p, hsa-miR-3194-3p, hsa-miR-320a-3p, hsa-miR-324-3p, hsa-miR-324-5p, hsa-miR-335-3p, hsa-miR-335-5p, hsa-miR-361-3p, hsa-miR-361-5p, hsa-miR-3616-3p, hsa-miR-362-5p, hsa-miR-3664-3p, hsa-miR-3672, hsa-miR-369-3p, hsa-miR-3692-3p, hsa-miR-3692-5p, hsa-miR-373-3p, hsa-miR-374a-5p, hsa-miR-374b-5p,
hsa-miR-374c-5p, hsa-miR-375-3p, hsa-miR-376b-5p, hsa-miR-376c-5p, hsa-miR-377-5p, hsa-miR-383-5p, hsa-miR-3915, hsa-miR-3916, hsa-miR-3919, hsa-miR-3927-3p, hsa-miR-3928-3p, hsa-miR-3929, hsa-miR-3937, hsa-miR-423-5p, hsa-miR-4252, hsa-miR-4262, hsa-miR-4267, hsa-miR-4272, hsa-miR-4278, hsa-miR-4288, hsa-miR-4300, hsa-miR-433-3p, hsa-miR-4433a-3p, hsa-miR-4434, hsa-miR-4436b-3p,
hsa-miR-4436b-5p, hsa-miR-4446-3p, hsa-miR-4450, hsa-miR-4451, hsa-miR-4456, hsa-miR-4458, hsa-miR-4468, hsa-miR-4469, hsa-miR-4471, hsa-miR-4478, hsa-miR-448, hsa-miR-4481, hsa-miR-4500, hsa-miR-450a-2-3p, hsa-miR-4514, hsa-miR-4516, hsa-miR-4524a-3p, hsa-miR-4537, hsa-miR-455-3p, hsa-miR-4632-5p, hsa-miR-4640-5p, hsa-miR-4646-5p, hsa-miR-4648, hsa-miR-4649-3p, hsa-miR-4659a-3p,
hsa-miR-4659b-3p, hsa-miR-4667-3p, hsa-miR-4668-5p, hsa-miR-4680-5p, hsa-miR-4691-3p, hsa-miR-4692, hsa-miR-4694-3p, hsa-miR-4695-5p, hsa-miR-4716-3p, hsa-miR-4722-3p, hsa-miR-4726-5p, hsa-miR-4728-5p, hsa-miR-4735-3p, hsa-miR-4745-5p, hsa-miR-4746-3p, hsa-miR-4749-3p, hsa-miR-4755-3p, hsa-miR-4755-5p, hsa-miR-4768-3p, hsa-miR-4769-3p, hsa-miR-4771, hsa-miR-4772-5p, hsa-miR-4779, hsa-miR-4793-5p, hsa-miR-4797-5p,
hsa-miR-4804-5p, hsa-miR-484, hsa-miR-485-5p, hsa-miR-5004-5p, hsa-miR-5006-3p, hsa-miR-500a-3p, hsa-miR-500b-5p, hsa-miR-501-5p, hsa-miR-503-5p, hsa-miR-508-5p, hsa-miR-5088-5p, hsa-miR-510-5p, hsa-miR-512-5p, hsa-miR-517-5p, hsa-miR-5189-5p, hsa-miR-5196-3p, hsa-miR-519d-3p, hsa-miR-545-3p, hsa-miR-548ac, hsa-miR-548as-3p, hsa-miR-548b-3p, hsa-miR-548bb-3p, hsa-miR-548d-3p, hsa-miR-548h-3p, hsa-miR-548v,
hsa-miR-548z, hsa-miR-551a, hsa-miR-551b-3p, hsa-miR-558, hsa-miR-5584-3p, hsa-miR-5586-3p, hsa-miR-5591-5p, hsa-miR-5680, hsa-miR-5691, hsa-miR-5692b, hsa-miR-5692c, hsa-miR-5703, hsa-miR-582-5p, hsa-miR-6071, hsa-miR-6077, hsa-miR-6086, hsa-miR-612, hsa-miR-6125, hsa-miR-613, hsa-miR-6132, hsa-miR-615-3p, hsa-miR-623, hsa-miR-632, hsa-miR-6499-3p, hsa-miR-6501-3p,
hsa-miR-6509-3p, hsa-miR-6511a-5p, hsa-miR-6512-3p, hsa-miR-6516-3p, hsa-miR-6516-5p, hsa-miR-655-3p, hsa-miR-658, hsa-miR-661, hsa-miR-665, hsa-miR-6720-5p, hsa-miR-6721-5p, hsa-miR-6722-3p, hsa-miR-6726-5p, hsa-miR-6727-3p, hsa-miR-6728-3p, hsa-miR-6731-5p, hsa-miR-6732-5p, hsa-miR-6735-5p, hsa-miR-6741-3p, hsa-miR-6747-3p, hsa-miR-6749-3p, hsa-miR-6755-3p, hsa-miR-6763-5p, hsa-miR-6769a-3p, hsa-miR-6770-5p,
hsa-miR-6771-3p, hsa-miR-6776-5p, hsa-miR-6778-5p, hsa-miR-6781-3p, hsa-miR-6785-5p, hsa-miR-6788-5p, hsa-miR-6789-5p, hsa-miR-6794-5p, hsa-miR-6805-3p, hsa-miR-6805-5p, hsa-miR-6810-5p, hsa-miR-6817-3p, hsa-miR-6819-3p, hsa-miR-6824-5p, hsa-miR-6825-5p, hsa-miR-6831-5p, hsa-miR-6832-3p, hsa-miR-6836-5p, hsa-miR-6849-3p, hsa-miR-6857-5p, hsa-miR-6859-5p, hsa-miR-6860, hsa-miR-6862-3p, hsa-miR-6864-3p, hsa-miR-6873-3p,
hsa-miR-6875-3p, hsa-miR-6877-3p, hsa-miR-6878-5p, hsa-miR-6879-5p, hsa-miR-6880-5p, hsa-miR-6883-5p, hsa-miR-6884-5p, hsa-miR-6894-5p, hsa-miR-6895-5p, hsa-miR-7-1-3p, hsa-miR-7-2-3p, hsa-miR-7-5p, hsa-miR-7110-3p, hsa-miR-7114-3p, hsa-miR-7154-3p, hsa-miR-7154-5p, hsa-miR-7158-3p, hsa-miR-7160-5p, hsa-miR-759, hsa-miR-765, hsa-miR-766-3p, hsa-miR-766-5p, hsa-miR-7843-5p, hsa-miR-7847-3p, hsa-miR-7973,
hsa-miR-8059, hsa-miR-8071, hsa-miR-8085, hsa-miR-877-3p, hsa-miR-920, hsa-miR-92a-3p, hsa-miR-92b-5p, hsa-miR-93-3p, hsa-miR-93-5p, hsa-miR-935, hsa-miR-939-3p, hsa-miR-939-5p, hsa-miR-98-5p

microRNA set: retrograde protein transport, ER to cytosol (GO:0030970)
